mitochondrial DNA depletion syndrome 6
Rattus norvegicus, Alliance of Genome Resources disease annotations

A mitochondrial DNA depletion syndrome that is characterized by infantile onset of progressive liver failure, often leading to death in the first year of life, and has material basis in autosomal recessive inheritance of homozygous or compound heterozygous mutation in the mitochondrial inner membrane protein MPV17 gene on chromosome 2p23.

Identifier: DOID:0080125
Synonyms: mitochondrial DNA depletion syndrome 6 (hepatocerebral type); MPV17-associated hepatocerebral MDS; MPV17-related hepatocerebral mitochondrial DNA depletion syndrome; MPV17-RELATED MITOCHONDRIAL DNA MAINTENANCE DEFECT; MTDPS6; Navajo familial neurogenic arthropathy
Parent terms: is a autosomal recessive disease; is a mitochondrial DNA depletion syndrome; is a liver disease; is a peripheral nervous system disease; is a Nervous System Heredodegenerative Disorders
Evidence codes: IEA electronic annotation

Associated genes (3):
- Mpv17 (mitochondrial inner membrane protein MPV17): implicated via orthology, IEA based on MPV17 (Hsa), Mpv17 (Dme), SYM1 (Sce)
- Mpv17l (MPV17 mitochondrial inner membrane protein like): implicated via orthology, IEA based on SYM1 (Sce)
- Mpv17l2 (MPV17 mitochondrial inner membrane protein like 2): implicated via orthology, IEA based on SYM1 (Sce)
